# Human rhinovirus A90 2C

Organism: Homo sapiens
Source: Enrichr library Virus-Host PPI P-HIPSTer 2020
Set type: human proteins that interact, or are predicted to interact, with a virus or viral protein
Resource: http://phipster.org/

Genes (24):
PSMC2 GRB2 SRC PSMC4 BRCA1 TERF2 PSMC3 PSMC1 TK1 ATP5F1A TAP2 ATAD3A STAT1 DRC11 PSMC5 VCP TERF1 STAT3 ATP6V1B2 PAICS ATM NFKBIA RUVBL1 PSMC6
